Organism: Homo sapiens
Source: Harmonizome dataset DrugBank Drug Targets
Set type: drug
Association: protein-drug associations by manual literature curation
Measurement: association by literature curation

Genes (7):
TOP2A, ABCG2, CYP3A5, CYP2C9, CYP2C19, CYP3A4, ABCC6

Gene set: Teniposide
Link: http://www.drugbank.ca/drugs/DB00444
